Organism: Homo sapiens
Source: MSigDB 2026.2.Hs, GO molecular function

Members (9):
CP GPX1 GPX2 GPX4 GSTA1 GSTA2 MGST2 MGST3 PTGES

Gene list: GOMF_PHOSPHOLIPID_HYDROPEROXIDE_GLUTATHIONE_PEROXIDASE_ACTIVITY
phospholipid-hydroperoxide glutathione peroxidase activity
Exact source: GO:0047066
